# positive regulation of somatic stem cell division

Organism: Mus musculus
Source: Gene Ontology annotations
Aspect: biological process
Evidence codes: IMP mutant phenotype

Any process that activates or increases the frequency, rate or extent of somatic stem cell division.

Genes annotated directly (1):
- Lbh (limb-bud and heart): involved in, IMP PMID:25655704

Identifier: GO:1904677
Synonyms: positive regulation of somatic stem cell renewal; up regulation of somatic stem cell division; up regulation of somatic stem cell renewal; up-regulation of somatic stem cell division; up-regulation of somatic stem cell renewal; upregulation of somatic stem cell division
Parent terms: is a positive regulation of cell division; is a regulation of somatic stem cell division
Regulates: positively regulates somatic stem cell division
